# IDE

Organism: Homo sapiens
Source: Harmonizome dataset Pathway Commons Protein-Protein Interactions
Set type: interacting protein
Association: protein-protein associations from low-throughput or high-throughput protein-protein interaction data
Measurement: association by data aggregation

insulin-degrading enzyme. This gene encodes a zinc metallopeptidase that degrades intracellular insulin, and thereby terminates insulins activity, as well as participating in intercellular peptide signalling by degrading diverse peptides such as glucagon, amylin, bradykinin, and kallidin. The preferential affinity of this enzyme for insulin results in insulin-mediated inhibition of the degradation of other peptides such as beta-amyloid. Deficiencies in this protein's function are associated with Alzheimer's disease and type 2 diabetes mellitus but mutations in this gene have not been shown to be causitive for these diseases. This protein localizes primarily to the cytoplasm but in some cell types localizes to the extracellular space, cell membrane, peroxisome, and mitochondrion. Alternative splicing results in multiple transcript variants encoding distinct isoforms. Additional transcript variants have been described but have not been experimentally verified.[provided by RefSeq, Sep 2009] (NCBI Entrez Gene Database, 3416)

Genes (117):
- ANAPC2 (anaphase promoting complex subunit 2)
- CTTN (cortactin)
- DYNC1H1 (dynein cytoplasmic 1 heavy chain 1)
- EZR (ezrin)
- TYMP (thymidine phosphorylase)
- GNB2 (G protein subunit beta 2)
- PKM (pyruvate kinase M1/2)
- ANXA8 (annexin A8)
- DCP2 (decapping mRNA 2)
- HNRNPA1L2 (heterogeneous nuclear ribonucleoprotein A1 like 2)
- SPRR2B (small proline rich protein 2B)
- CDK5 (cyclin dependent kinase 5)
- SERPINB5 (serpin family B member 5)
- PKMYT1 (protein kinase, membrane associated tyrosine/threonine 1)
- SIRT4 (sirtuin 4)
- CCNO (cyclin O)
- CDC27 (cell division cycle 27)
- CA2 (carbonic anhydrase 2)
- AAR2 (AAR2 splicing factor)
- APP (amyloid beta precursor protein)
- CDC23 (cell division cycle 23)
- CCNA2 (cyclin A2)
- IQGAP1 (IQ motif containing GTPase activating protein 1)
- PHGDH (phosphoglycerate dehydrogenase)
- SPECC1 (sperm antigen with calponin homology and coiled-coil domains 1)
- HNRNPA1 (heterogeneous nuclear ribonucleoprotein A1)
- MISP (mitotic spindle positioning)
- CKS2 (CDC28 protein kinase regulatory subunit 2)
- CCL3 (C-C motif chemokine ligand 3)
- ANAPC4 (anaphase promoting complex subunit 4)
- PRMT3 (protein arginine methyltransferase 3)
- ESPL1 (extra spindle pole bodies like 1, separase)
- CAPZA2 (capping actin protein of muscle Z-line subunit alpha 2)
- TJP1 (tight junction protein 1)
- GSPT2 (G1 to S phase transition 2)
- ANXA4 (annexin A4)
- CCNB2 (cyclin B2)
- ANXA8L1 (annexin A8 like 1)
- MAD1L1 (mitotic arrest deficient 1 like 1)
- ATP6V1C1 (ATPase H+ transporting V1 subunit C1)
- SNRNP200 (small nuclear ribonucleoprotein U5 subunit 200)
- PEX5 (peroxisomal biogenesis factor 5)
- PALM2AKAP2 (PALM2 and AKAP2 fusion)
- HNRNPU (heterogeneous nuclear ribonucleoprotein U)
- PGK1 (phosphoglycerate kinase 1)
- ARF4 (ARF GTPase 4)
- ACTR3 (actin related protein 3)
- CCNB1 (cyclin B1)
- PAWR (pro-apoptotic WT1 regulator)
- ZHX2 (zinc fingers and homeoboxes 2)
- ANAPC7 (anaphase promoting complex subunit 7)
- CPS1 (carbamoyl-phosphate synthase 1)
- SNRNP40 (small nuclear ribonucleoprotein U5 subunit 40)
- CDK17 (cyclin dependent kinase 17)
- FOLR1 (folate receptor alpha)
- GDI2 (GDP dissociation inhibitor 2)
- MAVS (mitochondrial antiviral signaling protein)
- DDX5 (DEAD-box helicase 5)
- NR3C1 (nuclear receptor subfamily 3 group C member 1)
- SUMO1 (small ubiquitin like modifier 1)
- PDLIM7 (PDZ and LIM domain 7)
- NEXN (nexilin F-actin binding protein)
- IFIH1 (interferon induced with helicase C domain 1)
- GNB1 (G protein subunit beta 1)
- SPTBN2 (spectrin beta, non-erythrocytic 2)
- TBC1D15 (TBC1 domain family member 15)
- SKP1 (S-phase kinase associated protein 1)
- SLC25A5 (solute carrier family 25 member 5)
- BSG (basigin (Ok blood group))
- CKS1B (CDC28 protein kinase regulatory subunit 1B)
- PPIA (peptidylprolyl isomerase A)
- SIRT3 (sirtuin 3)
- CDKN1B (cyclin dependent kinase inhibitor 1B)
- KIF24 (kinesin family member 24)
- CDKN1C (cyclin dependent kinase inhibitor 1C)
- SLC25A6 (solute carrier family 25 member 6)
- CDK1 (cyclin dependent kinase 1)
- SPRR2E (small proline rich protein 2E)
- NEDD8 (NEDD8 ubiquitin like modifier)
- PPL (periplakin)
- SSBP1 (single stranded DNA binding protein 1)
- EIF4A1 (eukaryotic translation initiation factor 4A1)
- GSPT1 (G1 to S phase transition 1)
- SVIL (supervillin)
- WEE1 (WEE1 G2 checkpoint kinase)
- IGF2 (insulin like growth factor 2)
- PPP1CA (protein phosphatase 1 catalytic subunit alpha)
- GNB4 (G protein subunit beta 4)
- CORO1C (coronin 1C)
- CDC25C (cell division cycle 25C)
- CCL4 (C-C motif chemokine ligand 4)
- TMOD3 (tropomodulin 3)
- AR (androgen receptor)
- PUS1 (pseudouridine synthase 1)
- PUS7 (pseudouridine synthase 7)
- TAF1 (TATA-box binding protein associated factor 1)
- NRF1 (nuclear respiratory factor 1)
- ARFIP1 (ARF interacting protein 1)
- IAPP (islet amyloid polypeptide)
- SKP2 (S-phase kinase associated protein 2)
- ANAPC1 (anaphase promoting complex subunit 1)
- IGF1 (insulin like growth factor 1)
- UCHL5 (ubiquitin C-terminal hydrolase L5)
- EFTUD2 (elongation factor Tu GTP binding domain containing 2)
- TRIM29 (tripartite motif containing 29)
- NSUN2 (NOP2/Sun RNA methyltransferase 2)
- STAT1 (signal transducer and activator of transcription 1)
- GNAI2 (G protein subunit alpha i2)
- GCG (glucagon)
- SHMT2 (serine hydroxymethyltransferase 2)
- CARS1 (cysteinyl-tRNA synthetase 1)
- SHMT1 (serine hydroxymethyltransferase 1)
- SPRR2A (small proline rich protein 2A)
- INS (insulin)
- PRPF8 (pre-mRNA processing factor 8)
- PPP1R12A (protein phosphatase 1 regulatory subunit 12A)
- UBC (ubiquitin C)

Link: http://www.ncbi.nlm.nih.gov/gene/3416
